Organism: Homo sapiens
Source: Harmonizome dataset WikiPathways Pathways 2024
Set type: pathway
Association: protein-pathway associations from curated pathways
Measurement: association by literature curation

Genes (18):
AGPAT2, AKT2, BSCL2, CAV1, CAVIN1, DGAT1, DGAT2, FYN, GPAT3, GRB2, HIF1A, INS, IRS1, ITGB4, LPIN1, LPIN2, LPIN3, PIK3CA

Gene list: Congenital generalized lipodystrophy
OMIM mapping confirmed by DO. [SN]. (Human Disease Ontology, DOID_0050585)
Link: https://www.wikipathways.org/pathways/WP5101.html
